Axenfeld-Rieger syndrome type 1
Homo sapiens, Rat Genome Database disease ontology annotations

An Axenfeld-Rieger syndrome characterized by abnormal development of the anterior segment of the eye, and results in blindness from glaucoma in approximately 50% of affected individuals that has material basis in heterozygous mutation in the homeobox transcription factor gene PITX2 on chromosome 4q25.

Identifier: DOID:0110120
Synonyms: RGS; RIEG; RIEG1; Rieger syndrome type 1
Parent terms: is a umbilical hernia; is a myotonic dystrophy type 1; is a anodontia; is a Axenfeld-Rieger syndrome; is a anus disease; is a Facies; is a Corneal Opacity; is a Craniofacial Abnormalities
Evidence codes: IAGP association of genotype and phenotype; ISS sequence or structural similarity

Genes annotated directly (2):
- HMGN2 (high mobility group nucleosomal binding domain 2): ISS from MouseDO
- PITX2 (paired like homeodomain 2): IAGP from ClinVar; IAGP from OMIM; IAGP from ClinVar PMID:10490637; 8 more
